Compound: 1,4-DICHLOROBENZENE
Species: Homo sapiens
Database: DSigDB
Evidence: ChEMBL activity

Targets (1):
- CASP3 (caspase 3)
